# hemophagocytic lymphohistiocytosis due to RhoG deficiency

Organism: Homo sapiens
Source: GenCC gene-disease validity submissions

Genes (1):
- RHOG (ras homolog family member G): moderate (autosomal recessive, ClinGen) PMID:4701744 PMID:33513601

Identifier: MONDO:0800147
